Organism: Saccharomyces cerevisiae S288C
Source: Alliance of Genome Resources disease annotations
Evidence codes: IEA electronic annotation

Associated genes (1):
- TEP1 (putative phosphatidylinositol-3,4,5-trisphosphate 3-phosphatase): implicated via orthology, IEA based on PTEN (Hsa)

Further genes annotated to more specific terms (4):
GTT2, OST3, OST6, SOD2

Disease: Epstein-Barr virus infectious disease
A viral infectious disease that has material basis in Human gammaherpesvirus 4 (Lymphocryptovirus humangamma4).
Identifier: DOID:2938
Synonyms: EBV Infection; EBV Infections; Epstein-Barr virus infection; Epstein-Barr Virus Infections; Human Herpes Virus 4 Infections; Human Herpesvirus 4 Infections
Parent terms: is a Herpesviridae Infections; is a Tumor Virus Infections
Child terms with annotated genes: X-linked immunodeficiency with magnesium defect, Epstein-Barr virus infection, and neoplasia (2); infectious mononucleosis (2)
